Organism: Homo sapiens
Source: miEAA, miRPathDB GO Biological process mature

microRNAs (38):
- hsa-let-7b-5p
- hsa-miR-1-3p
- hsa-miR-101-3p
- hsa-miR-103a-3p
- hsa-miR-1180-3p
- hsa-miR-1343-5p
- hsa-miR-144-3p
- hsa-miR-15a-5p
- hsa-miR-15b-5p
- hsa-miR-16-5p
- hsa-miR-182-5p
- hsa-miR-18a-5p
- hsa-miR-195-5p
- hsa-miR-19a-3p
- hsa-miR-200a-3p
- hsa-miR-200c-3p
- hsa-miR-21-5p
- hsa-miR-214-3p
- hsa-miR-23a-3p
- hsa-miR-25-3p
- hsa-miR-26a-5p
- hsa-miR-3175
- hsa-miR-331-3p
- hsa-miR-3529-3p
- hsa-miR-378a-3p
- hsa-miR-424-5p
- hsa-miR-4260
- hsa-miR-4700-5p
- hsa-miR-484
- hsa-miR-497-5p
- hsa-miR-503-5p
- hsa-miR-518c-3p
- hsa-miR-615-3p
- hsa-miR-6838-5p
- hsa-miR-708-5p
- hsa-miR-92a-3p
- hsa-miR-92b-3p
- hsa-miR-939-5p

microRNA set: protein stabilization
